GO term: negative regulation of post-transcriptional gene silencing by regulatory ncRNA
Species: Mus musculus
Database: Gene Ontology annotations
Description: Any process that stops, prevents or reduces the frequency, rate or extent of post-transcriptional gene silencing by RNA.
Identifier: GO:1900369
Synonyms: down regulation of RNA interference; down regulation of RNAi; down-regulation of RNA interference; down-regulation of RNAi; downregulation of RNA interference; downregulation of RNAi
Parent terms: is a negative regulation of post-transcriptional gene silencing; is a negative regulation of gene silencing by regulatory ncRNA; is a regulation of post-transcriptional gene silencing by regulatory ncRNA
Regulates: negatively regulates regulatory ncRNA-mediated post-transcriptional gene silencing
Child terms with annotated genes: negative regulation of miRNA-mediated gene silencing (19)
Aspect: biological process
Evidence codes: IMP mutant phenotype

Genes annotated directly (1):
- Adar (adenosine deaminase, RNA-specific): acts upstream of or within, IMP PMID:15556947

Further genes annotated to more specific terms (19):
Zc3h10, Mir361, Elob, Mecp2, Trp53, Il6, Tent2, Eloc, Lin28b, Stat3, Zswim8, Hnf1a, Dnd1, Elavl1, Lin28a, Zmpste24, Elobl, Bcdin3d, Fmr1
